# glycoprotein biosynthetic process (GO:0009101)

Organism: Mus musculus
Source: miEAA, GO Annotations indirect mature

microRNAs (19):
mmu-miR-19b-3p, mmu-miR-1952, mmu-miR-1930-5p, mmu-miR-340-5p, mmu-miR-200b-3p, mmu-miR-200c-3p, mmu-miR-9-5p, mmu-miR-429-3p, mmu-miR-204-5p, mmu-miR-211-5p, mmu-miR-124-3p, mmu-miR-3059-5p, mmu-miR-7b-5p, mmu-miR-15a-5p, mmu-miR-343, mmu-miR-30e-5p, mmu-miR-369-3p, mmu-miR-26a-5p, mmu-miR-201-5p
